Organism: Rattus norvegicus
Source: Rat Genome Database disease ontology annotations
Evidence codes: ISO sequence orthology

Genes annotated directly (1):
- Eya1 (EYA transcriptional coactivator and phosphatase 1): ISO from CTD PMID:15493068

Disease: Cayler Cardiofacial Syndrome
Identifier: DOID:9006596
Synonyms: ACF; Asymmetric crying facies; Cayler's syndrome; Cayler syndrome; Depressor Anguli Oris Muscle, Hypoplasia Of; Partial unilateral facial paralysis
Parent terms: is a facial paralysis; is a syndrome
